# LMX1A

Organism: Homo sapiens
Source: Harmonizome dataset JASPAR Predicted Human Transcription Factor Targets 2025
Set type: transcription factor
Association: target gene-transcription factor associations predicted using known transcription factor binding site motifs
Measurement: association by computational motif search

LIM homeobox transcription factor 1, alpha. This gene encodes a homeodomain and LIM-domain containing protein. The encoded protein is a transcription factor that acts as a positive regulator of insulin gene transcription. This gene also plays a role in the development of dopamine producing neurons during embryogenesis. Mutations in this gene are associated with an increased risk of developing Parkinson's disease. Alternate splicing results in multiple transcript variants. [provided by RefSeq, Feb 2012] (NCBI Entrez Gene Database, 4009)

Genes (2500):
AKAP17A, H4C15, H3C7, CST8, OR6C3, MFN1, COPS2, GYPE, TMPRSS11F, OR8H2, OR4M2B, PCDHGA10, HEBP2, TM4SF5, PP2D1, DDI2, RRAGB, OR8U1, ZRANB1, SLCO1B1, DEFB114, AMTN, OR10AG1, PRR23D2, TMEM17,
ATP5MGL, PFAS, DNAI7, GMNC, MEF2C, FGF12, OR4F17, TRPM8, OR10K2, SLCO1B3, CCDC172, SPDYE8, OR8H3, ZFAND2B, KDM4F, POLR3B, IL9, DSCAM, H2AC11, P2RY12, CCDC54, IBSP, UBE2E3, XIRP2, AKR1C1,
SPMIP10, OR6F1, PORCN, TERF2, RFPL4AL1, RFPL4A, ETFRF1, OR2L5, ITGA10, TAAR8, ENTHD1, FABP9, OR5T3, TUSC3, SLC25A46, OR5L1, CDC73, SGF29, APBB1IP, DMAC1, CTR9, PITRM1, PCDHB6, LURAP1L, SPATA9,
GLYAT, FPR1, GOLGA8B, IL17F, LIX1, AGR3, SPINT4, LRRC19, CYLC1, CPAMD8, C8A, CLRN3, OR5T2, IFNA8, SMYD1, MUC4, ACER3, API5, CACNG8, OR10K1, NIPSNAP3A, ASB11, PTPRQ, CPA5, OR5L2,
TSPAN19, LRRIQ1, FABP2, ALG10B, OR4L1, GSTA5, OR2L13, APOOL, KRT222, ZNF879, COL4A6, COL4A5, OR8I2, COLEC10, CD200R1L, IDO2, FAM47E-STBD1, OR51A7, TRIM22, LRRN3, CSN1S1, GULP1, PFDN4, CRYBG1, KCNJ2,
BMPER, EPYC, RNASE9, PPFIBP1, SLC16A9, OR4P4, GLMN, RGS18, ABCA10, ANGPTL1, BMX, IL20RB, OMD, H2BC4, HEPH, TNIP3, LRRC37A2, DOT1L, ANKFN1, SCN3A, RSPH9, FPGT-TNNI3K, KIF3B, GPR22, SUCNR1,
SMC5, AFM, CLDN6, GALNT1, OR6C74, SKAP2, ICE1, ANXA9, GOLGA8N, GOLGA8T, GOLGA8H, GOLGA8J, SLC5A12, KLB, VPS72, FAABTP, LIPI, HECA, BUB1B-PAK6, GPR141, GABRA1, ZNF536, KLHL41, MRPL48, TRIM49C,
CYLC2, ABCB1, FYCO1, CRNKL1, TRPA1, OR5V1, CR2, OR2L2, DEFB130A, COL14A1, TBL1X, CD200R1, OR2D3, ASB14, IMPG1, SSU72L6, ZNF620, ZNF619, EVI2B, OR4K1, KIAA0408, HTN3, RGS1, OR10A7, CD101,
TMPRSS11D, SLC38A1, OR10G7, CTSS, CD163, HEPACAM2, PKN2, SPMIP7, VSIG2, AFF1, DCAF8L2, GLB1L3, PRPSAP2, CATSPERB, CRB1, OR4C11, TEX50, OR4Q2, H2BC11, ADAM20, SPTA1, MALRD1, EMB, SCHIP1, LRRK2,
SLC22A1, WDR17, RPA3, KLRC2, GPHRA, ABCA9, TMPRSS15, SLC14A2, GCG, PGAP1, CPHXL2, GEMIN2, OR4N5, TSPAN6, PCDHA3, GYPB, ARL14EPL, PCDHA11, EPGN, OR8H1, FER, OR4M1, PIK3C2G, IL36RN, IGSF5,
TRIM51G, CXCL10, TRIM55, GRPR, KLRF1, CFI, PCDHB7, LUM, RIN2, C1GALT1, GPR85, SLC19A3, APOBEC1, CNTNAP4, STX11, FAM151B, KRTAP19-4, TMPRSS11B, BCKDK, TULP2, PDK4, HTR3E, TRIP4, PCLAF, SPRYD4,
FAM240A, CLEC17A, ZMPSTE24, CNTNAP2, DUXB, PRR27, EVA1A, PCDHGA7, RPL4, FNDC7, TRAPPC3L, ASB4, OR4K2, FRMPD4, MAPRE2, RNASEL, SCO1, CLDN12, GRID2, ZSCAN30, TTC36, CRYAB, GRAMD2B, CXCL11, POLM,
OR4A47, FCER1A, TPBG, ELK4, MSR1, ALMS1, GYS2, FOLR2, MTFP1, CENPF, PCDHB14, DEFB112, KLRC1, MBNL1, OR8J3, POSTN, NEUROD6, GIMD1, KRTAP6-2, CYP7A1, DEFB110, PMEL, FIGN, MARCKS, SHROOM3,
OR4C45, BMP4, OR5D13, EFCAB11, TDP1, OLR1, DAOA, RAD52, ERC1, VN1R5, OR9K2, CLRN1, ABCA8, ZNF880, ROCK2, OR2T11, TMPRSS11A, FCRLB, COBLL1, KLF5, POU1F1, OR52N4, IFI44L, TSPAN33, STRADB,
DEFB130B, TTC39C, ACMSD, MMP12, ATF6, SERPING1, TMEM106A, OR10G3, SNX12, OR13G1, ARTN, CUBN, GPR52, EIF4EBP2, OR5T1, PLAAT3, OR4S2, SNX24, MEP1A, CLEC1B, PCDHGB7, CFHR4, OR52A1, COL28A1, OR1B1,
LRRC70, RXFP2, CRYGS, TNPO1, CRLF2, PCNX4, IL31RA, PCDHGA5, OR2T10, RAP1B, LRRC69, SELENOI, ANO5, DPP10, DMRTA1, ANKEF1, GJA9, CYP4A22, ITFG1, SLC18A1, DEFB113, BCAP29, OR10G4, CA1, CPB2,
SLF1, LRIT3, CCDC22, ADGRL2, GCM1, NOX4, C1QTNF9, EBLN2, S1PR1, ESD, OR8G1, MGAT4C, MYH8, CLVS2, APOH, TMEM156, ZC3HAV1, GABRA2, MYL1, CFAP161, CCDC91, PNKD, ZSCAN9, OR2A2, CXCL9,
ZPBP, RBM44, NTS, TRAT1, MYCT1, CRIPT, SUMF2, OR4C16, RNF212B, FBF1, RFC3, TMEM212, SYVN1, HIC2, ODAM, EPCIP, SLC34A2, SPMIP11, DLGAP5, PRCP, NFIA, OR6C65, RHAG, OR5J2, RPS23,
DEFB126, OR2M4, DNAJC18, TGFBR1, DUSP19, PCDHB10, IFNA1, ABCA6, MRPS27, OR4A16, KCND2, PDCD6IP, NDUFS4, ATG4C, FASLG, FRS2, NLRP12, BCO1, CARD6, BRIX1, TAF1B, CCDC181, TNFSF13B, OPN1MW3, FPR2,
SHQ1, RPL23A, RAB34, MISP3, RIPOR1, FANCC, SLC15A5, IFNAR1, ETNK1, DTHD1, TAAR9, MIPEP, SULT1E1, NDEL1, OR4C6, RBM33-DT, C6orf89, SNRPN, EDA, XPOT, PDE7B, OR4K17, NANS, TRIM13, MRNIP,
OR6Y1, SLC13A1, UBN2, CHIC1, GABRG1, OR7A5, OR7C1, GPA33, WDR76, MFAP1, STARD3NL, OR4K5, PCDHA10, LEKR1, OR14J1, LYRM7, GFRA1, ZBTB8A, SNX2, CXXC4, PCDHB12, FAM204A, SAMD9L, CDKL4, DLX1,
SPRY1, FAM24A, CLEC7A, CCZ1B, PDE8B, OR2G3, OR4K14, ADH7, METTL2B, RNF180, PCDHGB6, HLA-B, MAB21L2, CABLES1, CD84, OSTN, HECTD2, PM20D2, NKAPD1, NFATC4, PEX7, ERMP1, TRPC1, FBXW10, PABPC5,
RRH, BEST3, MYPN, MUC15, FMO3, PCDHGB3, VAPB, CMKLR2, LUZP2, ZFHX4, LPAR4, ATF7, KDSR-DT, TBR1, ANO3, GABRG2, SNTG1, TRIM24, PLA2G4A, SLC25A21, FNTA, BORCS7, MYL2, ZNF554, EFCAB3,
TM4SF4, TMEM139, POLR1A, IL18, GNG11, IL15, SGK3, OR5AL1, OR2T33, HGD, PSKH2, ARHGAP15, PM20D1, BMP10, B3GALT5, AFF3, DEFB121, ZIM3, ZBBX, KLF7, ITPRID2, TECRL, YY2, PRKG2, TRPS1,
MYH1, GFRAL, OR4F15, CYP2C19, PCDHGA3, SERPINA7, PHOX2B, LMOD3, FAM229B, ZFP2, CSPG5, SPAG1, DGKB, TECTB, IL26, ZNF621, SPDYE11, SPDYE12, RCC1, NOX3, DUSP28, RB1CC1, MGA, JHY, PCDHA4,
MIURF, CD86, LOC101928965, WFDC10A, ACSS3, DMRTB1, GMNN, GALNTL6, GPRC6A, CFHR3, MYH4, CD163L1, IFNE, STEAP2, COL4A2, OR4F6, IGSF23, OR56B2, EIF4G1, PPIG, FBN2, RBL1, SUGCT, TAX1BP1, H3-3A,
KRTAP21-3, SULT1C3, POLR3F, LAMA4, TSLIG3B, GLRX2, TMEM202, ITGAM, COPS3, MOG, LARP1B, OR10A3, NOX1, TRIM42, RBMX, HOXC4, IHO1, ANGPTL3, PPP1R2C, HAO2, MMP26, BTNL2, SPARCL1, OR4K15, NUDT4B,
DKK2, HTR2B, KRT20, YOD1, ARL13A, ANTXRL, ENPEP, PHF11, AOX1, TAF1D, MED17, ZNF670, ZNF892, TNFAIP6, SMIM19, CSTL1, FMN2, SEMA3A, SH2D3C, IFT56, TYRO3, TRIM49D2, THSD1, AGBL3, PCDHB4,
CD1E, ARHGEF33, OR10T2, LDHB, DEPTOR, RADX, MAPKAPK2, SKA3, DYNC2LI1, OR4N4C, WDR3, HMGCLL1, PLAAT2, PDE6C, NOBOX, ADAM28, LCOR, CCDC38, PBOV1, HYLS1, IL5, JCHAIN, KLHL15, TRDN, KRT28,
ANKRD36, ZNF177, OR51F1, CRISP3, LYRM9, NBDY, CD40LG, ROS1, ZNF766, ZNF212, TM4SF20, PRB4, LSM6, EXOSC3, DNM1L, ST6GALNAC5, TFG, LRRC9, F13B, CGGBP1, APOL3, RD3L, DYNAP, ZNF491, OR8J1,
SERPINA9, MARVELD2, FAM153A, CYB5R2, CREBL2, GUCY1A1, CST9L, SLC35A3, USP25, RHOBTB3, BRIP1, VCAM1, OR2AG1, F11R, KCNJ16, NUBPL, UBTFL1, OR2K2, TOX4, RASGRP3, CDH19, GKN2, OOSP2, OR51E2, OR51C1,
PCDHB9, OR2F1, HMOX2, LGALS8, OR6C76, MRS2, PLA2G5, SLC39A10, NPIPB5, ZNF280A, DEFB4B, MGAM2, TMEM128, HBS1L, LYZL1, HLA-DQA2, SLC3A1, TAF5, GRM3, BCHE, TNFRSF19, HIGD2B, BBS4, METTL17, BPNT1,
PARP15, IFI44, MS4A7, MS4A14, FGB, OR8K3, ENPP4, SRPK2, F5, ABHD10, UGT2A3, FSBP, LIMS1, POMP, AMY2B, TSHZ1, CPA4, CCDC74A, SNRNP70, UBXN8, NLRP2B, COPS5, AICDA, CYTIP, SELENOP,
EPHA3, SCN8A, HTN1, NUP214, SPINK5, AP4S1, CUL5, FAM110B, C1QTNF7, HELB, CYP2C9, SGCD, AKR1E2, HSFY1, SKA1, PLIN4, TTC23L, ROBO2, EXD2, BAG2, RMDN1, CPNE3, CADPS, RPS24, OR10Z1,
RNF10, COG3, SPDYE17, NOL11, VKORC1, GOLGA8S, GOLGA8F, ZNF675, AK4, TMEM86A, TRIB3, GOLGA7B, EXOC3L1, CLEC10A, L3MBTL1, UBA3, NPVF, BRD3OS, MACC1, CR1, ATP6V0A1, CD300E, MMP10, GTPBP1, DDX27,
CPNE2, DEFB119, MANBAL, OPN5, OCLN, RASSF6, ARID2, RRM2, DEFB107B, LYG2, FOXC2, CAPN7, UNCX, POLR1B, OR2AP1, ZNF124, TPX2, OR1C1, OR8S1, CTIF, ABCB5, KIF2B, NDUFA8, RXYLT1, ANKUB1,
SLC38A9, OR9I1, BLID, EVI5, ZFP1, H4C7, GOLGA1, SRI, PCDHA5, SMU1, ZNF519, PRXL2A, PMF1-BGLAP, HLA-DMB, KLHDC2, OR8K1, SORBS2, ARHGAP9, MINDY2, DSPP, CREB5, FAM216A, VANGL2, ERCC1, THADA,
TCERG1, FLG2, CYLD, CLEC2D, DHRS2, PLN, ACAD10, ALG13, CPLX4, NPFFR2, TOR1AIP1, MS4A1, ITM2B, MC2R, TMEM126A, ACSM1, NDNF, UBQLNL, LCMT1, IMMP1L, SMTN, PBX1, OR2G6, CLCN5, PLSCR5,
GLIS3, FAM234B, SYT1, MRGPRX3, HTR4, TAS2R3, TRIM49B, TMC5, SMCO3, PIK3CG, CRISP2, THEM4, ERC2, FDCSP, ITGBL1, METTL2A, SSU72L5, MSRB3, MYO16, FGL1, KRT26, OSTC, CLEC12B, HFE, CCR6,
TXNDC9, OR14K1, B3GLCT, GARIN1B, SLC35F4, B4GALT3, CSNK2A2IP, TRIM48, NME9, OCIAD1, SLC24A4, ACP3, TAFA3, CFAP73, ADAM7, RPUSD4, SIRAL1, FMO4, OR2L3, KRT24, NBPF19, SGCG, B3GNT4, OR8B3, CCDC152,
MUC7, MAP3K13, PIH1D2, SEC24A, SORT1, INPP1, TCEANC, ANKRD30B, OR52J3, PTPN22, CEPT1, ENAM, FBXO38, OR1Q1, VLDLR, UBLCP1, LRIF1, HSF2, PKD2L2, FIBIN, TMPRSS11E, ATP13A5, SSB, RMDN2, PTH2R,
SAP30BP, RECQL5, RBMXL2, ZNF292, OR5K2, BTN3A3, OR4Q3, PLEK2, TMLHE, TRIM23, ZXDB, KRTAP21-2, SUCLG1, REXO2, RNF217, OR6C2, CSRP3, HSD17B13, MAP1LC3B2, MYH15, IGSF6, FAM240B, UQCRHL, ASDURF, MCM3AP,
HEY2, SLITRK5, KRTAP3-3, TEX15, CHMP7, TDRD15, MSGN1, TMEM165, UGT1A3, ZNF235, UQCRH, NR2F2, NAALAD2, IQCJ, OR2M3, OR10G8, ICOS, TAS2R39, PTCD3, YPEL2, OLFML3, LYPD6, BROX, STIM1, PLGLB2,
RCBTB2, IMPG2, IFNG, DLAT, TAS2R10, IQCB1, SLITRK1, CXCL8, ZNF2, CEACAM21, EYS, VIM, DDX11, TAS2R9, MYOT, PCDHB8, ERMN, OAZ3, SEMA3E, ARHGEF26, PGC, BOLL, RALGPS2, OR2M2, PPP1R3A,
CHD1L, MRPS30, ROPN1L, DMXL1, ASXL3, STK16, GLB1L, OR11H7, CLCA4, TRIM51, PMFBP1, TAS2R7, OR13D1, SLC26A3, MLIP, SYNGAP1, GZMH, PPP1R12B, DCBLD1, PPP1R10, F8, HOXC12, SLMAP, GNE, MTPN,
PNPLA8, COMMD5, REXO5, ATG10, SLC9A9, ESM1, KBTBD2, POP5, KPNA2, SEMA3C, PSMA4, LRRC3B, ZNF546, PLCL2, POLG2, GSTO1, PCDHGA11, FETUB, SULT1C4, PCDHB11, C3AR1, VPS26A, CLEC9A, INPP4A, LMO3,
SUMO4, VWA2, ASCL3, GC, HSD17B2, ZNG1F, OVCH2, SYK, TRMO, OR5A2, OTUD6B, TXLNB, FTCDNL1, HAO1, RETN, IST1, SLCO2B1, OR5D16, NUTM2G, OR6K6, PCED1B, UBXN4, KRTAP4-3, LRGUK, SSU72L3,
TTPAL, SEC24D, GPR65, KIAA0825, DYRK1A, OR2T8, CPA2, SS18L2, KRTAP4-8, IQCJ-SCHIP1, CSTF3, TRIM39, PRAMEF12, PRAMEF7, SLC17A6, TRIM58, SCRN3, DPH6, URB1, CIRSR, FBXO40, OR4C3, SMIM17, RAB19, ADIG,
PACRGL, HEATR3, FIG4, TAFA2, OR6C6, CNGA3, UGT2B10, ST18, GORASP2, INTS6L, ADH5, TRIM43, SH3YL1, DTNA, RPN2, RAB27B, RNLS, OR4N4, OTUD3, DEFB105A, CTSA, VWA8, HTR2A, CHGA, SERPINI2,
NAPG, CCR2, OR5M3, SHOC2, DTWD2, DYNC2H1, PCYOX1, OR4K13, MINDY4B, CTLA4, ARMCX3, SPATA6L, TRAK2, RAB33B, RHOH, PROX1, ERLN, LY6G6F, KCNMB3, CACNA1C, UEVLD, MISFA, FKTN, STRIT1, DRC8,
SNX7, HYAL4, SNAI2, ELMOD2, SMPDL3B, CEP97, ZNF391, DTX4, MRPL58, ZNF160, ARHGEF18, FANCD2, PCDHA6, IFNA17, GALNT3, CARD18, GBA3, ZCCHC13, PCDHGA9, GLRX5, SPX, MRRF, FAR1, TFEC, CDH10,
HVCN1, BRMS1L, GIMAP4, TNFSF15, MZT1, ZNF587, IL12RB2, XK, ARHGEF7, NAGLU, MPZ, CSAG2, CFH, TM9SF4, CARD8, GDA, OR51F2, XCL1, PCDHA7, ALDH1A1, RABEPK, FAH, VWA3B, ERICH2, ABCB7,
BTNL8, CDK7, ANKRD12, OPRM1, DCT, MAB21L1, APBA2, OTX2, KRTAP5-2, CSTA, RITA1, GLCE, YARS2, MCU, IL21, PCDH12, MFF, SAMD15, CATSPERE, MAP4K5, KCNJ8, RHNO1, EFCAB10, CEP44, SMOX,
OIT3, CHAF1A, CHIA, SLC22A15, CYP2C18, NELL2, OR2V2, CRYGC, HAPLN1, N4BP1, IL3RA, SLC25A36, ALDH8A1, C2CD4A, ACSM3, ZBTB38, KIRREL3, HEMK2, MIA3, NEUROD4, KCNE2, LIPH, MRPL1, OR11H6, SMIM40,
LDLRAD2, LAMP5, PCSK5, NDRG4, LIFR, RBM14-RBM4, NCR1, KCTD11, ANXA2, DNAJC15, GNAT3, MSANTD3-TMEFF1, DRD3, ADD3, MECP2, ZC2HC1B, FMR1NB, ITGA4, ADAMDEC1, CTSC, MYOM1, POU2AF2, RNF146, SENP6, FLYWCH1,
TMEM236, LIPM, RPL21, BUB1, MXD1, RPS26, ARL8B, DGUOK, HBD, NT5C1B-RDH14, UNC13C, NBPF12, SPATA16, FGF7, MTFMT, ARL14, MAGEB3, NEIL1, SCPPPQ1, EIF2D, FLG, FKBP7, PCBP2, BMP5, WDR49,
NSUN5, SLC44A2, TAS2R20, AOC3, AREG, CD3E, AGXT, UTP14C, SWT1, OR4F3, R3HDM1, NDRG1, TPD52L1, NCOA7, CTSV, PFKP, ZNF268, ZNF383, EID2B, SLC22A5, SRPRB, IFIT2, ZNF585B, ARRDC3, RBM11,
LAMA2, P2RY10, MPP7, MAP3K4, GSTM5, DYNLT5, KIFC3, ANXA13, LRRC37A3, ZNF451, ELMO2, SF3B3, COG4, CXCL13, DLEC1, CUL1, C1QTNF2, OR5M1, PAPOLB, COPS7A, ZNF614, ZNF804A, UGT2B28, MTMR2, SEPTIN2,
TLR3, WDR43, PGBD1, RPL11, TICRR, STEAP4, RGPD1, OR2W3, MRPL57, RBPJ, HABP2, PPM1A, CLVS1, ARG2, PTRH2, FBXO9, IFI27L2, IAPP, ZC3H11C, HLA-DQA1, C2CD4B, LRRC2, MRFAP1, AGL, SLCO1B3-SLCO1B7,
SMAD5, OR4E2, YTHDF2, NME1, ABCG8, EIF3B, SNX8, SLC5A2, CLDN18, SLC15A2, DLC1, VDAC3, WASF2, SMNDC1, PPIP5K2, TEX101, GIN1, CLDN10, MS4A13, CCDC28A, MKRN2OS, RABGAP1, PRSS58, RHOJ, PLK4,
GPR21, IFNA16, FLAD1, NME7, BLZF1, HNRNPA3, PCDHA1, OR5K3, DACT1, ABHD4, ATP23, ZNF333, IREB2, ADGRE3, SLC22A9, IFNA7, IFNA14, STX8, RNF43, CFAP52, TTC17, CDC5L, ADH1B, LCE1E, SCN7A,
GJD3, TPD52, MIER3, SPRY3, GGA2, ZYG11A, CCDC61, BCL11B, LRRC31, TMEM225, IGIP, ABHD5, RBMY1D, VGLL4, NPNT, IARS1, CFAP206, ALG9, ZNF214, INTS8, COL10A1, ZSWIM2, OR6N1, PLSCR3, KRT33B,
CYSLTR2, CLEC2A, ZNF610, JPT1, RPS27, CNKSR1, IL10RB, RIOK3, PCDHB5, EHD2, CBLIF, NFILZ, LIPJ, PLA2G2D, KRTAP19-6, PDCL3, SPAG11A, CBFA2T2, WDR24, MFAP3L, CRB3, IGFL4, PLEKHG4, DPF2, POLR2G,
SCYL2, GJE1, SMARCAD1, GJA8, OR7C2, TMEM225B, GRIA1, ZMAT4, OTOL1, MYL7, PGAP4, PITX2, SERF1A, SERF1B, GHRHR, CASP10, IFI16, CCDC116, SIN3A, PITPNC1, CELA2B, RYR1, MPV17L, HSPA4L, DHRS7C,
DHRS9, NEU3, MSL3B, OR5D3, CLPSL1, ITGAV, LCE1F, MARCHF9, PCGF6, TRAFD1, NKAPL, DNM3, HIVEP3, NUBP2, SMPD2, SMR3A, CLTC, SLC35C1, FAM216B, CASP1, CHCHD2, ARHGEF10L, FBXO45, ACTL7A, NEBL,
DEFB128, ATP12A, FANCL, OPN3, MORF4L2, KRT23, GFM2, NSA2, TBX19, MSX2, NPIPB11, OOSP1, TRIM6-TRIM34, COX6C, PMEPA1, HIVEP2, CDCA7, GRWD1, ZNF117, A1CF, ERV3-1, PAPOLG, C8B, ZNF677, ASPN,
DPYD, PBRM1, CNOT10, ABCC10, HJV, SMIM30, HLA-DQB2, FKBP14, NMUR2, IZUMO3, ADCY6, DCD, CNBD1, WWTR1, ZNF107, CUTC, CASQ1, PTP4A1, TRIM64, STAM, OR2AE1, DBF4B, MAGOHB, CUL9, VSIG1,
GK2, PCDHA9, OR2J1, DAPK1, RNF133, RBM46, PARVB, SEL1L3, OR4D10, TMEM72, OR51B4, TMEM260, ATF3, PCDHGC4, MAP3K19, USP30, SLC43A3, OR51L1, SOX7, UQCC3, CDK1, VHL, GNG12, MRPL40, CDH9,
GPR15, WDTC1, CDH26, CTAGE15, MRPS35, GAPT, HELT, ULK1, CFAP300, IFT88, TAF7, STAP1, DERA, RPS6KB1, TUBD1, TRAF1, NXT1, RSPH4A, KRTAP2-2, SERPINB3, CFAP126, PCDHGA1, GABRR3, DFFA, TTLL3,
PEX14, FASTKD4, CCND1, RPSA2, SLC36A4, ZNF541, MTG1, POLD2, OR2T6, MED23, GIMAP2, ENPP3, LIPK, SPINK8, GLYATL2, HSPB8, CD2, GPHN, SLC9A4, CDKN3, RNASE7, REPIN1, PDE6H, HSD3B2, ITGA2,
SLC4A1AP, GANC, PPP1R37, TCEAL6, DEFB103B, RTCA, STXBP3, OR2L8, TMEM272, GCNA, CTAGE8, PDHX, HOXD8, DRAM2, SEZ6, PROC, RARS1, H3C13, GAR1, TMEM209, ACLY, EYA4, NME4, IFIT5, SERTAD4,
NPIPB8, ZNF260, CCNG1, TMEM150B, OSBPL1A, ZNF300, SLC25A31, DPH2, CCDC179, STAMBPL1, KLRB1, PCDHGB5, MRPL47, NAE1, NOP56, XPR1, TRPC5OS, ZEB2, MOCS2, RBBP5, RGS21, KPRP, FRMD4A, GBP2, MARCHF2,
CCNYL1B, RPTN, LMO1, DEFB109B, MS4A4E, TFAP2D, H2AJ, ACADM, INO80B, MYC, LHX8, SALL4, BRINP2, GALNT17, SRBD1, NFKBIZ, KBTBD3, NRDE2, HAVCR1, EVX1, OR2T12, AGR2, NDUFAF5, FNDC3B, IVD,
IFT172, TANGO2, KLRK1, DUXA, EQTN, ZNF431, MTNR1B, USP43, OR6C68, SPRR2A, ARVCF, SSU72L2, H2BN1, OR2A7, ISOC1, PRSS37, RPA4, ACP2, ZNF729, CLDN17, CLDN14, OGDH, ZNF730, NCAM1, INIP,
PKP2, LCA5, PALLD, ARMC2, SLC7A13, AK5, ELMOD1, AP5M1, MTR, CHMP6, RNF125, FRA10AC1, SLC35G1, ZNF195, SELENOK, SFTA2, SUCO, IL22RA2, HESX1, RNF222, TNKS, HRNR, OR5I1, ZNF410, TCAF1,
TMPO, PYROXD1, EIF4H, KLHL4, PRMT6, IAH1, THUMPD2, DHDH, ZNF559, OR9G9, MAEA, GNAO1, PCDHB13, OR2T35, CHRNA5, KIF6, CERKL, DEFB105B, MMP25, ZNF664, MLPH, DMAP1, DNASE1L3, ZNF705A, MS4A3,
CACNA1D, MPZL3, ADH6, MON1B, GABRR2, PRKG1, FSTL5, CDC42SE2, MS4A6E, BHLHE41, LRRTM3, ZNF112, KDM2B, HSPB3, ELP4, OR4E1, RARS2, ORC3, TMPRSS3, OPRPN, ODAPH, PIN4, CAP1, KIF5A, CCDC192,
SMIM47, MRPL9, FUNDC2, PRAMEF26, SERPINB4, HIGD2A, MGST1, CD69, NOP16, HTR3A, EEF1AKMT1, CASQ2, MAGED2, ITFG2, TAF4B, ZKSCAN3, CABS1, SEMA4B, H2BC3, SEC24C, SULT1B1, MIX23, OR2B6, TEK, CAPZA2,
ALAS2, DDR2, OR52N5, ZNF304, PTHLH, KLHL5, SPINK13, SEMA6D, LSM8, FAM177B, DCTN1, TAC1, SLC40A1, CLK4, GPR183, GLRA2, TNFSF11, THAP5, SEC23B, SHLD1, FUBP3, ABRACL, FOXO1, ASIC5, PLA2G2E,
CSDC2, OR1J4, DNPEP, SERINC1, ZNF365, HAUS6, HNRNPA1L2, FOXD3, ACE2, STATH, TEX47, PDK2, KRTAP20-4, DNAJB13, PPM1D, TBL1XR1, DAND5, PLS3, CEP41, ATXN3L, CEP135, ERG, OR5D18, AGPAT4, ZNF862,
FBXL7, CDH6, DTX2, TEKT3, OR2W1, OR14I1, OR52B6, ESR2, CYP3A43, PAGE2, SEPSECS, SLC26A2, GINS2, UGT2B4, GTF2I, GPR34, OR10G9, DSG1, PFKM, KITLG, MGME1, SHLD2, SERPINB8, KLHL8, KCNK18,
RANBP3L, MYO1A, UGT1A5, KANSL1, ADCYAP1, MROH2B, STYK1, CXCL5, ANKDD1B, GUCY2C, PCDHB3, BARHL1, ZFP69, CDK10, LEFTY1, ZNF681, KMO, CD83, MYRFL, SMIM15, GSTO2, HOXB4, CNDP2, PLAG1, SOX4,
ZNF175, VMA21, ZNF608, ZNF583, MBOAT4, OR4C13, ARHGEF10, LY86, MALSU1, PYDC2, OR6C4, CNOT2, SLC25A5, CCDC7, MS4A2, NABP1, RASSF7, OR1L4, LMNTD2, SST, PLAAT1, PI16, OR10P1, FBXO16, TREML1,
IPO11, CWC22, SLC25A38, SCGB2A2, CHP2, NNT, NAXE, GUCA1ANB-GUCA1A, GPATCH2L, SP140, SPATA31F3, UBA5, SSR3, TBPL1, FAM174B, ARHGEF9, GLRX, LCE2A, JAM3, KRTAP13-4, SLC30A6, MRPL54, PCCB, PRRC2C, EIF2S3B,
TMT1A, SPATA31G1, SMCO1, AEN, BPIFB3, OR14C36, IL12B, OSGIN2, SEC23A, NYAP2, SLC22A10, REG3G, CTNNBL1, GTF2E1, SLC2A2, KIRREL1, SEC61A1, LRAT, NEUROD1, HYDIN, DPPA4, DCN, SCP2D1, TMEM244, OR5M11,
SCAPER, TMED7-TICAM2, CTSH, DCPS, CYSLTR1, CST7, PPP4R4, CASP8, HADH, H2AC25, CPHXL, PREX2, PPIAP39, UBAP1L, RBP3, ZNF514, SLC7A9, TMEM218, POC5, TNFSF18, VDAC2, GCNT3, KRTAP4-11, ASB18, FFAR4,
WDR36, UFL1, SPMIP8, GDI2, HPX, ANXA1, H2AC12, MMP1, OR4D9, KREMEN1, ST13, PTPRU, ATXN7L3B, PRRG4, MEAK7, OR4D1, MYH10, MACROD2, CCL18, PLGLB1, INVS, GEMIN8, OR1A2, CUL4A, RBBP6,
CAPN11, TRPC7, NECTIN3, KIF3A, KRTAP19-3, DYTN, FOXR2, BTK, AGTR2, RPL36A, UTS2, PRPF38B, ITGAD, RFPL4B, RASL11B, PCM1, WASH8P, DCC, CRISPLD1, ZNF85, MAT2B, ZBTB35, DNAJC21, TSACC, CHD7,
PRB3, SLAMF7, ESCO2, IFNA10, UMPS, COX4I1, DNAH11, IGF2R, BBOX1, NUP93, ARL14EP, TRIM68, MRPS25, FBXL15, UBE2NL, OR4C15, FSD2, XKR9, IPCEF1, LACTB2, TMEM268, TTC23, SOSTDC1, ARL2BP, LALBA,
ARGFX, TNMD, NLRP4, NLRP11, TTC8, UFC1, TAS2R8, CACNA1A, RRN3, PCDHB16, UTP20, NUP205, GPSM2, A4GNT, SEPTIN14, GARIN1A, SERTM2, KRTAP3-1, CEP112, RNASEK, IRAK3, THOP1, RAP1A, KRTAP19-5, DNAJB1,
UCN3, MRPL15, JAK2, TGM5, AMELX, OR4X1, OR1I1, RAB43, CCDC81, MBD3L2B, RMND1, RALYL, PRELP, FAR2, DCPH1, A2ML1, L3MBTL3, SLC35A1, RSRC1, SLC9B2, EIF3F, ALDH3B2, PPDPFL, CDH11, PSMA6,
KIF5C, ZNF76, SH3GLB1, SPINK7, BAMBI, OR5B21, GDAP1, ALPK2, KDM3A, ZNF578, NTNG2, DAZAP1, ABCA12, NLK, RFLNB, SPZ1, UBE2A, QTRT1, VTA1, MEI4, OR2A14, SYAP1, DEFA5, SUPT20HL1, FAN1,
KRTAP6-1, DDX18, RBMS3, SLC25A4, AMY1A, TMUB2, NXF3, DPPA3, ZSCAN26, ZSCAN5C, STMND1, DRC1, IL13RA1, TOPORS, NGLY1, CRYBA1, KANSL3, FER1L5, OR5M9, OR5B3, CFAP20DC, SPATA20, DUSP6, HDAC8, RAB2B,
UTP3, UTP6, OR5AN1, CFHR5, ZSWIM5, SPATA31D1, EDRF1, GPATCH2, UNC5B, NEK7, FGF13, AGFG2, CD46, ASIC2, TTR, CD276, TBCE, SCN11A, PLET1, WDR48, TCTN2, PMS2, GPR174, EEF1B2, TRIM39-RPP21,
USP44, GRHL3, BMPR1B, MAGEB4, TIA1, PNLIP, DTX3L, NPRL3, OOSP4B, DAPL1, OTOR, CCDC180, HNRNPM, ANKRD33, KCNJ13, FTMT, DNAH9, B3GALT2, DEFB106B, OR12D3, SLU7, OR5K4, PTTG1, RORA, ZNF429,
SUPT6H, ZNF606-AS1, ISL2, KLHDC10, NDUFS1, WDPCP, GRHPR, TUBGCP5, GLYATL1B, CAPSL, ISCU, AGTR1, EIF2B2, PCDHA8, ARPC2, SYNPR, CRADD, ERGIC3, OR3A1, PSMA7, OR51A4, TMEM14B, OR10C1, DESI2, KRTAP11-1,
CTXN3, NR2E3, RIMBP2, ZNF114, PRKAR2B, BTG4, AZIN1, PFN2, CBLL1, OR8B12, EBLN1, TCHH, OR5K1, AKR1C3, GJA1, SYCP1, OR2T2, RIC1, GPR33, CALHM4, HHAT, CYBB, OR4A5, PNLIPRP3, LYSMD3,
ADGRV1, GNL3, TMEM74, CYTH1, TMEM184C, BRPF3, MICAL2, SERPINB13, DHX40, FCRL4, GGPS1, RBM38, TAFA4, FKBP1C, REG1A, FAM149A, CDRT4, PHF8, ABCF3, OR2T27, NPR1, ARB2A, ANGPTL5, ITGA6, NDUFB4,
SPRR2F, PLA2G2A, MARS2, GPRC5D, RPUSD2, ST3GAL5, THBS2, KHDRBS2, ZDHHC2, MTCL3, NAMPT, PTPRC, CT83, MPZL1, ADGRF1, LCE2D, DDX56, SLC23A1, OR5P3, SLC37A3, ATP13A3, TCHHL1, DHRS11, SPAST, UGT2B15,
HSFY2, AARS2, DENND6A, FAM3C, SPIDR, SCG2, OR2T3, OAS3, RBM25, DNAJC10, GXYLT1, PPP6R2, PKP1, TERF2IP, PMPCB, RBBP8, NSD2, CCR5AS, MROH9, AADACL2, SHISA3, C1GALT1C1, AMBN, EGF, OR9H1

Link: https://ncbi.nlm.nih.gov/gene/4009
